# TADA2A (transcriptional adaptor 2A)

Organism: Homo sapiens
Source: RegNetwork

Targets (5):
EXOC8, FAM107A, HGS, KAT2A, TADA3
